Status Epilepticus
Homo sapiens, Enrichr library DisGeNET

Set type: genes associated with a disease
Resource: https://www.disgenet.org

Genes (220):
NT5E, PLPBP, PGF, ALDH7A1, PROX1, KCNMA1, CD86, SRC, LMNB2, CTSD, APOD, ABCC8, GALC, NR3C1, CCL2, GRIA2, GRIN2A, ITPA, FGF12, SNTA1, ECE1, CCR2, KCNJ10, SCN1A, PLAUR,
FIG4, ZBED1, AIF1, ARX, SSTR3, ARV1, SST, TNF, CARS2, AQP4, PDGFRB, FH, ASCL1, PTPRZ1, CX3CR1, EPO, BCL2, NTRK3, CCR3, ABCC2, CCR7, HSPB1, MFN1, SLC6A8, CCR8,
HRH3, CASP3, DPYSL2, LAMP2, KCNT1, JUN, KCNK5, ADORA2A, ASIC2, CNR1, SSTR2, NQO1, SSTR5, PCP4, ANK3, ACAN, DDIT3, NUS1, CFL1, SMARCA2, PDSS2, CCND1, GABPA, STXBP1, GSK3B,
QARS, SLC6A1, ATP1A3, ALDH5A1, CCR10, GHSR, HSD11B1, SLC8A2, RNU4ATAC, DEAF1, S100A9, POLG, MIR146A, APEX1, KCNK2, IL18, ADAM9, MEF2C, NTRK2, BCL2L1, CCR9, IL1B, CAT, CCL4, SLC8A1,
GRM5, IL6ST, CHD2, SLC1A2, CRH, PLAT, CASP1, ADAM10, GJB6, CAD, SERPINI1, BAX, CASP2, ATP2A2, HTRA2, GABRA1, MTOR, GABRA4, NOS1, RELA, FOS, EGR3, CCR5, CRP, NTF3,
TSC2, SLC12A5, AMACR, TLR4, JUND, XRN2, STAT2, OGG1, GRIA1, SUB1, COG8, CX3CL1, PRODH, EIF2S1, GRIK1, KCNJ11, SCN8A, DMD, PLAU, RET, SOD2, CTNNBL1, RPP14, H2AX, DHCR24,
TP53, GRIN2B, SPAST, JUNB, CDH2, CKMT1B, SLC2A1, KCNC4, ADK, PRKCB, SRF, CDKN2A, ATP6V0A2, NLGN2, SLC8A3, GAP43, EIF2AK3, GRN, PTK2B, TFAM, CXCL12, SLC13A5, SSTR1, SOCS3, CASP8,
NLGN1, LAMTOR2, ATM, CXCL1, BDNF, MMP9, CYP11A1, ELAVL4, DAB1, SF3B6, GRM1, MIR134, PNPO, ST3GAL5, EHMT1, SSTR4, RELN, NGF, GDNF, VEGFA, PTGS2, QDPR, CCL3, SCN2A, ABCB1,
HCN1, BECN1, NFE2L2, ABCG2, HMOX1, AQP1, CDK2AP2, SYNJ1, PCDH19, ALAD, SOCS1, NOS2, CD40, ABAT, EIF2AK2, IL1RN, PDXK, KCNK3, NPY, CASP6
